# Cflar

Organism: Mus musculus
Source: miEAA, miRTarBase mature

microRNAs (22):
- mmu-miR-10a-5p
- mmu-miR-10b-5p
- mmu-miR-1192
- mmu-miR-129-5p
- mmu-miR-136-5p
- mmu-miR-1895
- mmu-miR-290a-5p
- mmu-miR-292a-5p
- mmu-miR-3082-5p
- mmu-miR-3097-3p
- mmu-miR-339-5p
- mmu-miR-3473d
- mmu-miR-362-5p
- mmu-miR-495-3p
- mmu-miR-509-5p
- mmu-miR-5135
- mmu-miR-539-5p
- mmu-miR-544-5p
- mmu-miR-674-5p
- mmu-miR-706
- mmu-miR-717
- mmu-miR-758-3p
